Exfoliative ichthyosis
Homo sapiens, Orphanet rare diseases and associated genes

Exfoliative ichthyosis is an inherited, non-syndromic, congenital ichthyosis disorder characterized by the infancy-onset of palmoplantar peeling of the skin (aggravated by exposure to water and by occlusion) associated with dry, scaly skin over most of the body. Pruritus and hypohidrosis may also be associated. Well-demarcated areas of denuded skin appear in moist and traumatized regions and skin biopsies reveal reduced cell-cell adhesion in the basal and suprabasal layers, prominent intercellular edema, numerous aggregates of keratin filaments in basal keratinocytes, attenuated cornified cell envelopes, and epidermal barrier impairment.

Identifier: ORPHA:289586
Parent terms: is a Autosomal recessive congenital ichthyosis; is a Serpinopathy with loss of serpin function

Associated genes (2):
- CSTA (cystatin A): disease-causing germline mutation(s) (loss of function), PMID:21944047
- SERPINB8 (serpin family B member 8): disease-causing germline mutation(s) (loss of function), PMID:27476651
